establishment of cell polarity involved in ameboidal cell migration
Dictyostelium discoideum, Gene Ontology annotations

The specification and formation of anisotropic intracellular organization that contributes to the self-propelled directed movement of an ameboid cell.

Identifier: GO:0003365
Parent terms: is a establishment of cell polarity; part of ameboidal-type cell migration
Aspect: biological process
Evidence codes: IMP mutant phenotype

Genes annotated directly (1):
- nhe1 (Na-H exchanger): acts upstream of or within, IMP PMID:15851518
